Organism: Bos taurus
Source: Gene Ontology annotations
Aspect: cellular component
Evidence codes: IBA biological aspect of ancestor; IDA direct assay; IEA electronic annotation

Genes annotated directly (4):
- PHOSPHO1 (phosphoethanolamine/phosphocholine phosphatase 1): is active in, IBA | located in, IEA
- ANXA2 (annexin A2): located in, IDA PMID:18597635
- AHSG (alpha 2-HS glycoprotein): located in, IDA PMID:18597635
- ALPL (alkaline phosphatase, biomineralization associated): located in, IDA PMID:18597635

Further genes annotated to more specific terms (60):
- A0AAF6YHR7
- ACE (angiotensin I converting enzyme)
- ACTG1 (actin gamma 1)
- ADAM15 (ADAM metallopeptidase domain 15)
- AGO2 (argonaute RISC catalytic component 2)
- AHNAK (AHNAK nucleoprotein)
- ALB (albumin)
- ANPEP (alanyl aminopeptidase, membrane)
- ANXA1 (annexin A1)
- APOA1 (apolipoprotein A1)
- APOA4 (apolipoprotein A4)
- APOE (apolipoprotein E)
- AQP2 (aquaporin 2)
- ARRDC1 (arrestin domain containing 1)
- ARRDC4 (arrestin domain containing 4)
- BAG6 (BAG cochaperone 6)
- BLOC1S6 (biogenesis of lysosomal organelles complex 1 subunit 6)
- CD274 (CD274 molecule)
- CD47 (CD47 molecule)
- CD9 (CD9 molecule)
- CUBN (cubilin)
- DEFB1 (beta-defensin 1)
- EPCIP (exosomal polycystin 1 interacting protein)
- FKBP1A (FKBP prolyl isomerase 1A)
- FN1 (fibronectin 1)
- GPRC5A (G protein-coupled receptor class C group 5 member A)
- GPRC5B (G protein-coupled receptor class C group 5 member B)
- GPRC5C (G protein-coupled receptor class C group 5 member C)
- HAS2 (hyaluronan synthase 2)
- HEXD (hexosaminidase D)
- HNRNPA2B1 (heterogeneous nuclear ribonucleoprotein A2/B1)
- HSPA4 (heat shock protein family A (Hsp70) member 4)
- KCNMA1 (potassium calcium-activated channel subfamily M alpha 1)
- LOC786363 (tumor susceptibility gene 101 protein)
- MYOC (myocilin)
- NAGLU (N-acetyl-alpha-glucosaminidase)
- NSUN2 (NOP2/Sun RNA methyltransferase 2)
- PGRMC1 (progesterone receptor membrane component 1)
- PKD1 (polycystin 1, transient receptor potential channel interacting)
- PKD2 (polycystin 2, transient receptor potential cation channel)
- PKHD1 (PKHD1 ciliary IPT domain containing fibrocystin/polyductin)
- PMEL (premelanosome protein)
- PROM1 (prominin 1)
- PROM2 (prominin 2)
- QSOX1 (quiescin sulfhydryl oxidase 1)
- RAB5B (RAB5B, member RAS oncogene family)
- RBMXL2 (RBMX like 2)
- SCNN1A (sodium channel epithelial 1 subunit alpha)
- SCNN1B (sodium channel epithelial 1 subunit beta)
- SDCBP (syndecan binding protein)
- SLC26A4 (solute carrier family 26 member 4)
- SLC2A4 (solute carrier family 2 member 4)
- SLC30A3 (solute carrier family 30 member 3)
- SLC9A3 (solute carrier family 9 member A3)
- SNAPIN (SNAP associated protein)
- TFRC (transferrin receptor)
- TMEM98 (transmembrane protein 98)
- VASN (vasorin)
- XPNPEP2 (X-prolyl aminopeptidase 2)
- YBX1 (Y-box binding protein 1)

GO term: extracellular membrane-bounded organelle
Organized structure of distinctive morphology and function, bounded by a lipid bilayer membrane and occurring outside the cell.
Identifier: GO:0065010
Synonyms: extracellular membrane-enclosed organelle
Parent terms: is a membrane-bounded organelle; is a extracellular organelle
Child terms with annotated genes: extracellular vesicle (61)
